Organism: Caenorhabditis elegans
Source: Alliance of Genome Resources disease annotations
Evidence codes: IEA electronic annotation

Associated genes (1):
- Y67D8C.22 (G_PROTEIN_RECEP_F1_2 domain-containing protein;LMBR1-like membrane protein): implicated via orthology, IEA based on CLRN2 (Hsa)

Disease: autosomal recessive nonsyndromic deafness 117
An autosomal recessive nonsyndromic deafness characterized by bilateral moderate-to-profound sensorineural deafness with onset in early childhood that has material basis in homozygous mutation in the CLRN2 gene on chromosome 4p15.
Identifier: DOID:0070671
Synonyms: autosomal recessive deafness 117; CLRN2-RELATED CONDITION; DFNB117; HEARING LOSS, AUTOSOMAL RECESSIVE 117
Parent terms: is a autosomal recessive nonsyndromic deafness
